# olfactory nerve formation

Organism: Sus scrofa
Source: Gene Ontology annotations
Aspect: biological process
Evidence codes: IEA electronic annotation

The process that gives rise to the olfactory nerve. This process pertains to the initial formation of a structure from unspecified parts. The olfactory nerve is a collection of sensory nerve rootlets that extend down from the olfactory bulb to the olfactory mucosa of the upper parts of the nasal cavity. This nerve conducts odor information to the brainstem.

Genes annotated directly (2):
- PLXNA1 (plexin A1): involved in, IEA
- PLXNA3 (plexin A3): involved in, IEA

Identifier: GO:0021628
Parent terms: is a cranial nerve formation; part of olfactory nerve morphogenesis
